Organism: Mus musculus
Source: miEAA, miRWalk GO mature

microRNAs (6):
- mmu-miR-136-5p
- mmu-miR-15a-5p
- mmu-miR-181a-5p
- mmu-miR-425-5p
- mmu-miR-541-5p
- mmu-miR-7b-5p

microRNA set: GO0031643 positive regulation of myelination
